Organism: Candidozyma auris
Source: Gene Ontology annotations
Aspect: biological process
Evidence codes: IEA electronic annotation

Genes annotated directly: acts upstream of or within, IEA (9):
- CJI97_005019
- CJI97_003287
- B9J08_003212
- CJI97_004097
- CJI97_003380
- CJI97_000443
- CJI97_004722
- CJI97_000066
- CJI97_002365

Further genes annotated to more specific terms (22):
- B9J08_001636
- B9J08_003310
- CJI97_000511
- CJI97_003860
- PDE2 (3',5'-cyclic-nucleotide phosphodiesterase PDE2)
- B9J08_001038
- B9J08_001868
- CJI97_004775
- B9J08_002497
- CJI97_001965
- B9J08_003081
- B9J08_003788
- PDE1 (3',5'-cyclic-nucleotide phosphodiesterase PDE1)
- B9J08_000141
- B9J08_003424
- CJI97_002395
- CJI97_003385
- B9J08_001230
- CJI97_000229
- B9J08_000074
- B9J08_002421
- CJI97_000417

GO term: regulation of small GTPase mediated signal transduction
Any process that modulates the frequency, rate or extent of small GTPase mediated signal transduction.
Identifier: GO:0051056
Synonyms: regulation of small GTPase-mediated signal transduction
Parent terms: is a regulation of intracellular signal transduction
Regulates: regulates small GTPase-mediated signal transduction
Child terms with annotated genes: regulation of septation initiation signaling (9); regulation of ARF protein signal transduction (6); regulation of Rho protein signal transduction (5); regulation of Ras protein signal transduction (2); positive regulation of small GTPase mediated signal transduction (4); negative regulation of small GTPase mediated signal transduction (7)
